Organism: Homo sapiens
Source: miEAA, miRTarBase mature

microRNAs (7):
- hsa-miR-106b-5p
- hsa-miR-1298-5p
- hsa-miR-335-3p
- hsa-miR-4423-5p
- hsa-miR-6501-5p
- hsa-miR-744-3p
- hsa-miR-95-5p

microRNA set: COMMD6
